Organism: Rattus norvegicus
Source: Alliance of Genome Resources disease annotations
Evidence codes: IEA electronic annotation

Associated genes (11):
- H2-m10.6l (histocompatibility 2, M region locus 10.6 like): implicated via orthology, IEA based on HLA-B (Hsa)
- RT1-A1 (RT1 class Ia, locus A1): implicated via orthology, IEA based on HLA-B (Hsa)
- RT1-A2 (RT1 class Ia, locus A2): implicated via orthology, IEA based on HLA-B (Hsa)
- RT1-CE1 (RT1 class I, locus1): implicated via orthology, IEA based on HLA-B (Hsa)
- RT1-CE11 (RT1 class I, locus CE11): implicated via orthology, IEA based on HLA-B (Hsa)
- RT1-CE14 (RT1 class I, locus CE14): implicated via orthology, IEA based on HLA-B (Hsa)
- RT1-CE16 (RT1 class I, locus CE16): implicated via orthology, IEA based on HLA-B (Hsa)
- RT1-CE2 (RT1 class I, locus CE2): implicated via orthology, IEA based on HLA-B (Hsa)
- RT1-M10-ps4 (RT1 class I, locus M10, pseudogene 4): implicated via orthology, IEA based on HLA-B (Hsa)
- RT1-M2 (RT1 class Ib, locus M2): implicated via orthology, IEA based on HLA-B (Hsa)
- RT1-S3 (RT1 class Ib, locus S3): implicated via orthology, IEA based on HLA-B (Hsa)

Disease: cytomegalovirus retinitis
A retinitis that has material basis in Cytomegalovirus.
Identifier: DOID:0080160
Synonyms: CMV retinitis; cytomegaloviral retinitis
Parent terms: is a retinitis; is a Viral Eye Infections; is a Cytomegalovirus Infections
